Pachyonychia Congenita
Homo sapiens, DisGeNET, all sources

UMLS: C0265334
Class: Disease or Syndrome

Score 0.3 or more (5):
- KRT17 (keratin 17)
- KRT16 (keratin 16)
- KRT6A (keratin 6A)
- KRT6B (keratin 6B)
- KRT10 (keratin 10)

Score below 0.1, mostly text-mined (13):
KRT6C, AQP5, FLG, MTOR, GABPA, GJB2, KLKB1, KRT1, KRT9, NFE2L2, PNOC, SLURP1, KRT80
